Relations of Homo sapiens ASIC5 in MSigDB transcription factor motif sets, through Pathway Commons

ASIC5 has its expression controlled by CDX2; FOXA2; NFIL3; TFAP4.